Organism: Homo sapiens
Source: Harmonizome dataset GWASdb SNP-Disease Associations
Set type: disease
Association: gene-disease associations by manual GWAS curation
Measurement: genetic association by data aggregation from genome-wide association and other genetic association studies

Genes (379):
SMAD7, POU2AF3, POU2AF2, LAMA5, POLD3, RHPN2, SLC22A3, CDH1, MYNN, ADCY2, C1orf21, CCND2, LAMC1, GREM1, TBX3, NBAS, PDE3A, HSPA12A, IFNLR1, SOX6, APBB1IP, FRMD4A, BBX, TPH2, DCBLD1,
PCDH9, TRPM3, LPP, GJA3, SYNJ2, RARS1, LINC00303, LILRB4, RUFY4, ARHGAP35, ZKSCAN1, SMARCAD1, SLC44A5, SH2D4B, COL5A1, CELSR1, DTNB, SCUBE1, PDE1A, AKAP13, CDKAL1, ZC3HAV1, FER1L5, XDH, CYRIB,
CXCR2, HIKESHI, MECOM, RIC1, TRMT2A, IL7R, HSP90AA6P, GALNT10, SMTNL2, PALS1, GUCY1A2, LOC339975, SPINT1, METTL2A, CHN2, GPR149, BSG, DERA, SLC26A3, MCTP1, KCNIP1, CADM1, PLK3, RNF144B, DNAH6,
CASZ1, ITPR1, TDRD9, EDAR, GARIN2, CDK8, UBASH3B, ABCC6, SMAD3, MAP4K4, USH2A, SLC6A3, SUSD5, COL25A1, PRICKLE1, CDH13, NOL8, KIAA1671, CAPSL, DSE, P3H2, CSMD1, TOGARAM1, VIT, RHD,
CLCN6, ITGAM, LILRA4, SECTM1, TMEM248, ZBTB7C, MYLK, ZNF652, SCFD2, CENPP, ZNF407, EIF2B3, KCNQ1, FMN2, AGBL1, RSU1, SPAG16, RBFOX1, ADGRA3, LIFR, ZEB1, CLSTN2, EIF2S1, TAFA5, PELI2,
CCSER1, CAMTA1, CACNA1C, CFAP43, NEGR1, DENND4B, PTPRS, PTPRT, PTPRK, PTCH2, TMEM87A, TSPAN15, BRD1, HDAC4, PTPRM, TNIK, RIT2, CNTN5, NMRAL2P, MICAL3, SLC8A1, MTUS2, AP1S3, CLASP2, ATXN1,
ARHGEF3, OSBPL5, RERG, GATAD2B, KIAA1549L, MIS18BP1, ZFPM2, RGS7, ECM2, SLC39A1, PLPP3, LNX1, TBC1D22A, NAV2, PRKCB, WDR72, PRKG1, DMPK, CAPN13, CNTNAP2, PLD5, ANKS1B, MRPL47, ST8SIA6, SEMA5A,
SLC24A3, TMEM183A, SPIDR, SCLT1, ZKSCAN2, SEZ6, CDH4, GALNT13, GRM7, MYO3B, ERN2, LINC00687, FAT4, RANBP1, PCDH15, RAD21, MTR, SEMA4B, UTRN, TTN, ROS1, TNC, MYPN, POGLUT2, VWA3B,
CCDC88C, MYO3A, SAXO6, HSD17B7, NCKAP5, MLPH, NRDE2, LINS1, RGS5, WHRN, ARHGAP18, C15orf32, ANXA11, ISX, CACNA2D3, CALCR, MALRD1, SLC51A, CLPB, ZFAND4, SMAD6, PTPRJ, KLHL32, APP, TRAPPC9,
CPS1, FRMD5, SUPT3H, SPMIP2, ARFGEF1, SHLD1, MDGA2, GALNT1, AIG1, MAP2, MAGI1, RYR2, EGFR, ADAMTSL3, TPK1, ERBB4, CYP2C8, CHD9, ELMO1, CHST11, NRXN3, ZNF385D, PXDNL, ANKFN1, BMPR1B,
USP45, PAX2, SLX9, ALPK3, RPS6KA2, PTPRD, GRIN2B, LHPP, FGF12, LPA, AOX2P, SDHAF3, KCNJ3, DEUP1, NRG3, SOX5, MEMO1, ARMC8, DCLK1, LINC00540, COL13A1, LDB2, NGEF, SRD5A3, TFEC,
SEZ6L, ESRRG, FBLN1, EIF3E, ASS1, C6orf89, GBA3, DOP1A, MACROD1, KIAA1217, KIF13B, PRR16, LIMCH1, SERPINB11, GARIN1B, SORCS1, ABCC11, AKNAD1, CADM2, SCHIP1, LOC339862, HS3ST4, UMODL1, ATP6V1E1, NTM,
KCNB1, MAD1L1, LAMA2, IQCJ, LOC728755, ELOVL6, UBE2W, ASPA, SBF2, LUZP2, ASTN2, TMEM132D, GLIS3, LRP5L, NUP160, CSPP1, CLIC5, MAN2B2, SNAP25, LYN, NXPH1, ITGB2, CFAP61, THADA, LINC01621,
NKAIN3, SCN3A, TRMT9B, ABCC5, KMO, GALNTL6, CCDC174, OSBPL1A, FRMD6, ENTREP2, TMEM165, ERC2, MACROD2, SPTBN1, LINC00578, SGCD, CLOCK, FGF6, PADI3, PDZRN3, MICOS10-NBL1, FAM163A, TOX, PARD3B, PELP1,
DAB1, SEMA3E, CFAP299, DCAF4, SLC9A9, IRAK3, SNCA, SGK1, CD38, RELN, SAMD3, SRGAP1, CTIF, SLIT1, FAM111B, KIF16B, ARHGAP15, PDCL2, CHD2, IKBIP, APAF1, ABCA8, ZFYVE1, SLC2A5, TCF3,
CACHD1, CPM, NBEA, RBFOX3

Gene set: colorectal cancer
A large intestine cancer that is located_in the colon and/or located_in the rectum. (Human Disease Ontology, DOID_9256)
Link: http://jjwanglab.org/gwasdb/gwasdb2/gwasdb2/go_trait/DOID:9256
